# fructokinase activity

Organism: Canis lupus familiaris
Source: Gene Ontology annotations
Aspect: molecular function
Evidence codes: IBA biological aspect of ancestor; IEA electronic annotation

Catalysis of the reaction: ATP + D-fructose = ADP + D-fructose 6-phosphate.

Genes annotated directly (1):
- GCK (glucokinase): enables, IEA

Genes annotated directly: enables, IBA; IEA (4):
HK1 HK3 HK2 HKDC1

Identifier: GO:0008865
Parent terms: is a hexokinase activity
